E2F2 (E2F transcription factor 2)
Homo sapiens, ChEA3 tissue library, osteoblast

Content: genes co-expressed with the factor in samples of this tissue

Co-expressed genes (300):
WDR62, CHAF1B, CDCA5, DNAJC9, E2F1, NASP, BLM, MSH2, ZWINT, DEPDC1B, HMGN2, TEDC2, MYBL2, DBF4B, FANCD2, RAD54L, HELLS, CDK2, TCOF1, ATAD2, RECQL4, STMN1, ASF1B, MELK, KIF15,
CDC45, MASTL, CDC25A, STIL, TYMS, WDHD1, POLA2, RNF157, HNRNPA1, FEN1, BUB1, H2AZ1, CDC7, H2AX, TRAIP, CDCA8, WDR76, SMC1A, FANCI, MCM8, KIFC1, BUB1B, HAUS8, CHEK1, CLSPN,
AURKB, ATAD5, CCNA2, SCN5A, TTK, SLC25A10, MCM3, PKN3, CENPU, RFC3, GINS1, DDIAS, GINS3, RAD51, EZH2, NUSAP1, MTBP, EME1, SPAG5, KIF4A, HAUS6, ECT2, CIP2A, BIRC5, NUP107,
RBM38, CCNB2, DHFR, GINS4, CCHCR1, RRM2, TACC3, MCM7, RRM1, PPM1G, TIMELESS, SSRP1, SLBP, KIF18A, KIF2C, RAD18, CDCA7, DSN1, CDC6, FOXM1, PM20D2, KIF22, MCM10, KIF18B, ORC1,
POLR2D, EXOSC9, CDC20, RABL6, CENPK, HNRNPM, NDC80, MGME1, JPT1, DNA2, NUCLEOLIN, TEDC1, RACGAP1, DLGAP5, MCM4, RMI2, NCAPH, RBMX, TIE1, MAD2L1, C19orf47, RAD51AP1, DEK, TRIP13, PCNA,
FANCA, LMNB1, GTSE1, FAM111B, PLK4, TMPO, SUMO3, LIG1, PA2G4, TDP1, TONSL, ALYREF, TESMIN, AUNIP, NCAPG, CDCA3, CEP55, PKMYT1, C19orf48P, TROAP, HJURP, ACTN2, NPM1, NUF2, MAP3K9,
CHRNA5, BRIP1, ARL6IP6, LIN9, RFC2, RFWD3, PAICS, KIF23, RCC1, CENPI, HMGB1, CKAP2L, RANBP1, SMC4, POLD1, TFDP1, KIF5C, HNRNPD, POLA1, FBXO43, INCENP, BUD13, DIPK1B, AURKA, SAE1,
PARP1, TUBG1, KIF20A, ZWILCH, FOXRED1, SHCBP1, SACK1D, ESCO2, EXOSC2, KPNA2, PRC1, XRCC2, CCDC138, HAUS5, NOP56, CDC25C, UBE2S, NCAPH2, HMGB2, DYNC2I2, TOMM40, APOBEC3B, CSE1L, UBE2C, PARP2,
RHBDL3, MAD2L2, RBBP7, ZYG11A, TUBB4B, NSUN5, PGAM5, POLE3, RNPS1, CCDC150, HAUS2, ABI3, POLE, THOP1, CDK1, DEPDC1, PRIM1, SKA3, GINS2, CKAP2, H2AZ2, TCF19, LRRC45, FBXO5, POLE2,
STARD8, CENPO, DBF4, ZNF530, PRR11, SF3A3, HNRNPAB, CCNB1, TPX2, PTMA, ANLN, KLHL23, CENPV, KIF11, CDT1, DDX39A, CCDC137, PNPT1, PSRC1, SUV39H2, SRSF7, SPC24, PAK1, PIMREG, EXO1,
RRP1, SGO1, NSD2, FANCG, RFC5, ADISSP, ZNF724, RFC4, CSTF2, NEK2, POLQ, CYRIB, POLD3, MTFR2, PHF19, KNSTRN, VRK1, MIS18BP1, GTF3C5, PRMT5, CEP128, MSH6, H3-3B, HROB, PDXP,
NUDT21, CENPH, PRPF31, LAS1L, NLE1, DONSON, HERC5, PLK1, DTL, PBK, MFN2, CHRNB1, SMARCC1, TEAD4, IDH3B, SPATA33, NDC1, MYBPC2, TK1, HOXB7, FN3KRP, CHTF18, PAFAH1B3, FBL, GMPS
